Punctate inner choroidopathy
Homo sapiens, Enrichr library Rare Diseases AutoRIF ARCHS4 Predictions

Set type: genes associated with a disease
Resource: https://amp.pharm.mssm.edu/geneshot/

Genes (200):
ABCD1, ABTB2, ACOD1, ACP5, ADAMDEC1, ADORA2A, AMPD3, ANPEP, ARHGAP31, ARHGEF11, ATF3, ATF5, ATP13A3, B4GALT5, BATF2, BCL2A1, BCL3, C1QA, C1QC, CAPG, CASP5, CCL3, CCL3L1, CCL3L3, CCR5,
CCRL2, CD163, CD163L1, CD274, CD4, CD40, CD83, CDKN1A, CEBPB, CH507-9B2.1, CHMP4B, CLCF1, CMPK2, COXFA4L3, CREG1, CSF1R, CSF3, CTSB, CTSD, CTSL, CTSZ, CXCL16, CXCL2, CXCL3, CXCL8,
CYP1B1, CYP27B1, DHX58, DOT1L, DRAM1, DUSP2, DUSP5, EHD1, EMILIN2, EPOP, FCAMR, FCGRT, FFAR3, FLVCR2, FNIP2, FOLR2, FPR3, FTL, FUCA1, GAA, GM2A, GPR132, GPR84, GRAMD1A, GRN,
HELZ2, HEXB, ICAM1, IER3, IFI30, IFI35, IFIH1, IFNGR2, IL10, IL10RA, IL15RA, IL1B, IL1RN, IL27, IL6, INSIG1, IRAK2, IRF5, ISG15, KCNK13, KCNN4, KMO, LACTB, LAMP1, LAP3,
LGALS9, LGMN, LHFPL2, LILRB1, LILRB2, LILRB4, LILRB5, MAFG, MAN2B1, MAP2K3, MAPKAPK2, METRNL, MGAT1, MMP19, MMP9, MOB3C, MSC, MYO9B, NECTIN2, NEURL3, NFKB1, NFKB2, NFKBIE, NINJ1, NIPAL4,
NPC2, NPL, NR1H3, OASL, OGFR, OSCAR, P2RY6, PARP12, PFKFB3, PIK3R5, PILRA, PIM3, PKD2L1, PLA2G7, PLAUR, PLEKHM2, PML, PPIF, PSAP, PTGS2, PTPN1, RAB20, RAB7B, RASL11A, RELB,
RIPK1, RNASE1, RNF19B, RP11-12A2.1, SBNO2, SELENOP, SEMA6B, SERPINB2, SGPP2, SIGLEC1, SLAMF1, SLAMF7, SLC15A3, SLC2A6, SLC43A2, SLC43A3, SOCS1, SOCS3, SOD2, SPHK1, SPSB1, SQOR, SRC, STAB1, STAT5A,
TCN2, TICAM1, TMEM51, TNF, TNFAIP2, TNFAIP8, TNFRSF14, TNFRSF1B, TNFSF9, TNIP1, TNIP3, TOM1, TPRA1, TRAF1, TREM2, TRIM25, TRIP10, TYMP, UNC93B1, USP12, VSIG4, WI2-1896O14.1, XXBAC-BPG116M5.17, ZC3H12A, ZNRF2
